Pathway: chronic myeloid leukemia pathway
Species: Rattus norvegicus
Database: Rat Genome Database Pathway Ontology annotations
Description: Chronic myeloid leukemia, a slowly progressing condition, is a type of leukemia where too many white blood cells are made in the bone marrow.
Identifier: PW:0000710
Parent terms: is a myeloid leukemia pathway
Evidence codes: IEA electronic annotation

Genes annotated directly: IEA from KEGG (71):
Hdac1 Bcl2l1 Shc4 Shc3 Cdk4 Mapk1 Mdm2 Kras Nfkb1 Myc Akt3 Pik3r5 Crk Rela Nfkbia Ccnd1 Ctbp1 Smad4 Smad3 Ikbkg Crkl Tgfb1 Raf1 Cdkn2a Hras
Pik3r1 Gab2 Map2k1 Sos1 E2f1 Map2k2 Shc2 Mecom Pik3ca Braf Nras Cblc Runx1 Tp53 Cblb Bcr Pik3cd Mapk3 Stat5b Akt2 Akt1 Cdkn1a Pik3cb Tgfbr1 Pik3r3
Cdk6 Grb2 Cdkn1b Pik3r2 Tgfb2 Ctbp2 Ikbkb Stat5a Shc1 Bad Hdac2 E2f3 Ptpn11 Tgfb3 Abl1 Rb1 Sos2 Tgfbr2 Hdac1l Chuk Cbl
